Organism: Homo sapiens
Source: DisGeNET, all sources
Class: Disease or Syndrome

Score 0.3 or more (12):
- CYP2D6 (cytochrome P450 family 2 subfamily D member 6 (gene/pseudogene))
- DRD2 (dopamine receptor D2)
- DRD3 (dopamine receptor D3)
- HTR2A (5-hydroxytryptamine receptor 2A)
- PDGFB (platelet derived growth factor subunit B)
- PDGFRB (platelet derived growth factor receptor beta)
- PRL (prolactin)
- SLC20A2 (solute carrier family 20 member 2)
- PDE8B (phosphodiesterase 8B)
- XPR1 (xenotropic and polytropic retrovirus receptor 1)
- MICU1 (mitochondrial calcium uptake 1)
- SLC19A3 (solute carrier family 19 member 3)

Score below 0.1, mostly text-mined (7):
CDK9, FTL, QDPR, PRKRA, ST8SIA3, MFF, PINK1

Disease: Basal Ganglia Diseases
UMLS: C0004782
